Organism: Homo sapiens
Source: miEAA, miRTarBase mature

microRNAs (23):
- hsa-miR-5010-5p
- hsa-miR-6808-5p
- hsa-miR-940
- hsa-miR-6798-5p
- hsa-miR-4665-5p
- hsa-miR-765
- hsa-miR-4763-3p
- hsa-miR-4723-5p
- hsa-miR-1275
- hsa-miR-6722-3p
- hsa-miR-6825-5p
- hsa-miR-7111-5p
- hsa-miR-6794-5p
- hsa-miR-625-5p
- hsa-miR-5698
- hsa-miR-1207-5p
- hsa-miR-7106-5p
- hsa-miR-4525
- hsa-miR-1909-3p
- hsa-miR-6893-5p
- hsa-miR-4695-5p
- hsa-miR-4716-3p
- hsa-miR-6870-5p

microRNA set: CALML3
